# MEIS3 (Meis homeobox 3)

Organism: Homo sapiens
Source: ChEA3 tissue library, ovary
Content: genes co-expressed with the factor in samples of this tissue

Co-expressed genes (300):
WFIKKN2 RP11-174F8.1 SAPCD2P1 CICP17 TUBB8B FYB1 RP11-973N13.2 TUBAP1 NUS1P3 RP11-307E17.11 CLRN1 ZNF629 GIMAP6 RNF4 HNRNPA1P33 ARID3C MKRN2OS CHCHD3P3 HNRNPA1P60 RP11-432M8.3 SOX9 TTC9B SCRT2 CHCHD2P2 ARSLP1
IGKV3D-31 CACNG3 NECTIN1 RP11-383J24.2 RP11-1348G14.7 NAXE RP11-321E2.9 ZBTB24 RP11-476I15.6 AIFM3 RP11-274J2.1 RP13-26D14.2 RP11-321E2.8 PRKXP1 GOLGA6L11P CFAP58 CROCCP4 LINGO1 AC005014.5 BOLA3P3 CPNE2 HBM IGLVIVOR22-2 RPL29P24 RBP2
PRKCG AC009133.23 RP11-646I6.3 CYP4F24P SP2 CTC-273B12.7 RP11-8L18.3 HNRNPA1P39 PHF21B CILK1 KNCN GOLM2P1 CIBAR1P1 CYLC2 RP11-330M2.4 MAP4K5 PDPK2P ELOVL6 RP11-432M8.4 RP11-598O12.1 RP11-321E2.2 CTC-559E9.9 WDR38 RAB1A RP11-104G3.7
WTIP GP5 MBTD1 DNAAF3 IGHV3OR15-7 EPHB3 KCNK10 RHBDL2 RP11-347H15.6 GSTT2 ATP6V0A2 RND2 PMF1-BGLAP EFL1P1 RHBDF2 RP11-15J10.8 SALL4P2 ISLR2 RP11-64B16.2 RP11-511P7.4 PRDM11 PGBD5 SLC2A10 RP11-467J12.3 HNRNPA1P7
RPS27P26 LDHBP1 SLC25A38P1 INSM2 TCF20 METTL15 ARL4AP2 TFAP2D GPX6 POLM RP11-876N24.1 TPGS1 LCN12 ANO7 AC130360.8 HLA-G RP13-580B18.2 CC2D1B EDF1 SNX25 RP11-565P22.6 CNTFR AC097374.2 RP11-432M8.9 PLIN5
H2AC15 TSSK6 ARHGEF1 SDHAF1 AURKC IRX6 SUSD1 PATL2 DRD4 LRRC75B EMILIN3 TMCC2 GOLGA6L17P RPL17P1 SULT4A1 SCRG1 RP11-428L21.2 HUNK AC009299.5 LRRD1 CCDC22 CA7 RARRES2P4 UBP1 AMER1
UNC45B FAM78A TTC22 RP11-139E19.2 IGSF9B KRT8P37 IKBKGP1 CD244 CILP DEFA1 PRSS46P RP11-365H23.1 PMS2P7 CIPC AARS2 ACTL6B RP11-191H23.1 MYBBP1A AF146191.1 MTCO1P40 BTN2A2 RTBDN RP4-796I17.5 MON1A TAOK2
HSPA1B COX5BP3 PPP1R12C DDX43 CHADL TOM1 RP4-551E13.2 NEK8 RPS18P1 EIF2B4 PNMA6B TLCD3B AC096582.8 AC093724.2 H3P4 GRAMD4P8 GABRB3 SRRM3 RP11-214O14.1 POU5F1P3 CCDC107 ZSCAN2 RNF166 RABGAP1L HNRNPA1P50
SIM2 ARMC2 RP4-756H11.4 MAPK11 SETD2 CHST5 MEGF11 KCNH2 CHST8 SEZ6L PILRB TET1 GUSBP3 SPATA20 RP11-1023L17.2 SYT17 PCDHGB2 NOD1 NINJ2 RP5-1057J7.1 CYP4F11 KRT83 SEC61A2 LA16C-60H5.7 ALDH16A1
RBM43P1 OLFM1 TEX2 NXPH3 ATP13A2 KB-1205A7.1 RANBP1 DOCK8 ACY3 DZIP1L HLA-DRB8 HRK CHRNB4 RP11-112L18.1 SAP130 MTND2P28 KCNJ11 C10orf53 PPIAP25 SEPTIN3 SPIRE1 SNCAIP ATXN2 IGDCC3 RPL7P41
WSCD1 PCDHGB8P E2F8 RPS26P13 EPHB6 IQCN MARCHF6 PCDHA2 DSTNP2 TTC7B ZNF17 PCDHA8 MTERF4 CCSER2 COLQ RPL29P7 RP11-12A20.6 SLC30A3 RP11-175B9.2 SOWAHA TMEM108 CDH7 KCNH3 LZTR1 LRCH3
TCF15 RP11-700F16.2 CTD-2574D22.6 ARL11 CREG2 CCDC28B ITGA1 AP1G2 SKI CHRNB2 DCUN1D2 E2F3P1 DUSP23 IRF2 TPBGL WASH7P PALD1 SCRT1 RP11-640B6.1 SLC37A2 NELFE TMEM198B GAREM2 RP11-435F17.3 CEACAMP10
